# inositol 1,3,4,5 tetrakisphosphate binding

Organism: Gallus gallus
Source: Gene Ontology annotations
Aspect: molecular function
Evidence codes: IBA biological aspect of ancestor; IEA electronic annotation

Binding to inositol 1,3,4,5 tetrakisphosphate.

Genes annotated directly (2):
- ADAP2 (ArfGAP with dual PH domains 2): enables, IEA
- ASTN2 (astrotactin 2): enables, IBA; IEA

Identifier: GO:0043533
Synonyms: InsP4 binding; IP4 binding
Parent terms: is a anion binding; is a alcohol binding
